SLC16A3 (Homo sapiens): relations recorded in curated interaction databases

SLC16A3 interacts with AAR2 (BioGRID) [PMID 28515276]; BANP (IntAct/BioGRID) [PMID 25416956]; BSG (HPRD) [PMID 10921872]; BTRC (BioGRID) [PMID 34347919]; CD44 (BioGRID) [PMID 19176383]; CD81 (IntAct) [PMID 32900848]; CDC42 (BioGRID) [PMID 31478661, 31871319]; CDH1 (BioGRID) [PMID 25468996]; CFTR (IntAct) [PMID 26618866]; CHMP4C (BioGRID) [PMID 31586073]; CIT (BioGRID) [PMID 31586073]; DIAPH1 (IntAct/BioGRID) [PMID 26496610]; DLG1 (IntAct) [PMID 29144123, 30126976]; E2F3 (IntAct) [PMID 22157815]; ELK1 (IntAct/BioGRID) [PMID 31980649]; FAM9B (IntAct/BioGRID) [PMID 25416956]; FBXW7 (BioGRID) [PMID 34347919]; FOLR1 (BioGRID) [PMID 34185411]; GJA8 (IntAct/BioGRID) [PMID 32296183]; HDAC2 (BioGRID) [PMID 30737378]; HDAC7 (IntAct/BioGRID) [PMID 32296183]; HNRNPH1 (BioGRID) [PMID 26760575]; HPCA (IntAct/BioGRID) [PMID 32296183]; HRAS (BioGRID) [PMID 30639242]; KIF14 (BioGRID) [PMID 31586073].
SLC16A3 interacts with LIG4 (BioGRID) [PMID 22990118]; MAP1B (BioGRID) [PMID 35777956]; MAP2K1 (IntAct/BioGRID) [PMID 31980649]; NPC1 (BioGRID) [PMID 33144569]; NR2C2AP (IntAct/BioGRID) [PMID 25416956]; PAK1 (IntAct/BioGRID) [PMID 31980649]; PDIA6 (BioGRID) [PMID 22939629]; PEBP1 (IntAct/BioGRID) [PMID 31980649]; PMS2 (BioGRID) [PMID 22939629]; RAB11A (BioGRID) [PMID 37232246]; RAB25 (BioGRID) [PMID 37232246]; RAC1 (BioGRID) [PMID 31871319]; RAC2 (BioGRID) [PMID 31871319]; RAC3 (BioGRID) [PMID 31871319]; RHOA (BioGRID) [PMID 31871319]; RHOB (BioGRID) [PMID 31871319]; RHOD (BioGRID) [PMID 31871319]; RHOF (BioGRID) [PMID 31871319]; RHOG (BioGRID) [PMID 31871319]; RHOJ (BioGRID) [PMID 31871319]; RIGI (BioGRID) [PMID 32513696]; RPP40 (BioGRID) [PMID 22939629]; RYBP (IntAct) [PMID 34316702]; SCRIB (IntAct) [PMID 29144123, 30126976]; SLC15A4 (IntAct) [PMID 32433612].
SLC16A3 interacts with TERF2IP (IntAct/BioGRID) [PMID 26496610]; TGOLN2 (BioGRID) [PMID 35696571]; TRIM25 (BioGRID) [PMID 29117863]; TRIM37 (BioGRID) [PMID 33194618]; TSNAX (IntAct/BioGRID) [PMID 26496610]; UBE2I (BioGRID) [PMID 34347919]; UBQLN1 (IntAct/BioGRID) [PMID 32296183]; UBQLN2 (IntAct/BioGRID) [PMID 32296183]; USP40 (BioGRID) [PMID 35605301]; VIRMA (BioGRID) [PMID 29507755]; ZDHHC5 (IntAct) [PMID 31402609]; ZRANB1 (BioGRID) [PMID 35944360].